# rno00590 Arachidonic acid metabolism

Organism: Rattus norvegicus
Source: miEAA, miRWalk Pathways mature

microRNAs (2):
rno-miR-290, rno-miR-338-3p
